Organism: Sus scrofa
Source: Gene Ontology annotations
Aspect: molecular function
Evidence codes: IBA biological aspect of ancestor; IEA electronic annotation; ISS sequence or structural similarity

Genes annotated directly (1):
- RIGI (RNA sensor RIG-I): enables, IEA; ISS

Genes annotated directly: enables, IEA (24):
SNRNP200, DHX34, TDRD12, DHX40, DHX38, DHX15, DHX32, DHX16, AQR, DDX6, DHX29, EIF4A1, EIF4A3, DHX36, TDRD9, DHX33, DHX57, YTHDC2, DHX35, DHX58, HELZ, SUPV3L1, DDX23, IFIH1

Genes annotated directly: enables, IEA; IBA (41):
A0A287A1E6, DDX1, DDX17, DDX18, DDX19B, DDX20, DDX21, DDX24, DDX25, DDX27, DDX28, DDX31, DDX39A, DDX39B, DDX3X, DDX4, DDX41, DDX42, DDX43, DDX46, DDX47, DDX49, DDX5, DDX50, DDX51,
DDX52, DDX53, DDX54, DDX55, DDX56, DDX59, DHX30, DHX8, DHX9, EIF4A2, F1SV16, G3BP1, LOC100524144, MTREX, SKIC2, UPF1

Further genes annotated to more specific terms (2):
- MOV10
- IGHMBP2 (immunoglobulin mu DNA binding protein 2)

GO term: RNA helicase activity
Unwinding of an RNA helix, driven by ATP hydrolysis.
Identifier: GO:0003724
Synonyms: ATP-dependent RNA helicase activity
Parent terms: is a helicase activity; is a ATP-dependent activity, acting on RNA; is a catalytic activity, acting on RNA
Child terms with annotated genes: 5'-3' RNA helicase activity (3); 3'-5' RNA helicase activity (6)
